microRNA set: Highly expressed in CD27 IgG cell
Species: Homo sapiens
Database: miEAA, Cellular miRNAome Highly expressed mature

microRNAs (11):
hsa-let-7a-5p, hsa-miR-26a-5p, hsa-let-7f-5p, hsa-let-7g-5p, hsa-let-7b-5p, hsa-miR-155-5p, hsa-miR-150-5p, hsa-miR-146a-5p, hsa-miR-142-5p, hsa-miR-26b-5p, hsa-let-7i-5p
